Obesity
Homo sapiens, Harmonizome dataset DISEASES Curated Gene-Disease Association Evidence Scores 2025

An eating-related disorder in which excess body fat has accumulated to such an extent that health may be negatively affected. It is commonly defined as a body mass index (weight divided by height squared) of 30 kg/m2 or higher.. A status with BODY WEIGHT that is grossly above the acceptable or desirable weight, usually due to accumulation of excess FATS in the body. The standards may vary with age, sex, genetic or cultural background. In the BODY MASS INDEX, a BMI greater than 30.0 kg/m2 is considered obese, and a BMI greater than 40.0 kg/m2 is considered morbidly obese (MORBID OBESITY). (Experimental Factor Ontology, EFO_0001073)

Set type: disease
Association: gene-disease associations by integrating evidence from manual literature curation
Measurement: association by literature curation

Genes (65):
TRIM32, LIPE, NTRK2, BBIP1, ENPP1, ENPP2, DYRK1B, PPARG, MC4R, ADIPOQ, IFT74, FTO, CEP290, LEPR, IFT172, POMC, IFT27, ADRB3, MRAP2, PNPLA3, CELA2A, NR0B2, WDPCP, BBS12, BBS10,
BBS7, BBS4, BBS5, BBS2, BBS1, BBS9, UCP3, UCP1, CARTPT, KIF7, TMEM67, SLC6A14, ALMS1, TTC21B, ARL6, RETN, AFF4, SDCCAG8, MAGEL2, ADCY3, PCSK1, CNR1, KIDINS220, HDAC8, CPE,
LZTFL1, CEP19, TUB, GNAS, TTC8, LEP, EIF2S3, MKS1, LAS1L, INPP5E, MKKS, CCDC28B, ASIP, AGRP, VPS13B
